# azoospermia

Organism: Homo sapiens
Source: Harmonizome dataset GAD Gene-Disease Associations
Set type: disease
Association: gene-disease associations curated from genetic association studies
Measurement: genetic association by data aggregation from genome-wide association and other genetic association studies

A condition of suboptimal concentration of SPERMATOZOA in the ejaculated SEMEN to ensure successful FERTILIZATION of an OVUM. In humans, oligospermia is defined as a sperm count below 20 million per milliliter semen. (Experimental Factor Ontology, EFO_0000279)

Genes (24):
AR, ART3, BCL2, BRD2, CDK2, CFTR, ERCC1, ERCC2, FKBP6, FSHR, HLA-DQB1, HLA-DRA, HLA-DRB1, IL1B, PATZ1, PRDM9, PSMC3IP, SOHLH1, SOX5, SYCP3, UBE2B, VPS52, XRCC1, ZNF230
